GO term: peptide-methionine (R)-S-oxide reductase activity
Species: Macaca mulatta
Database: Gene Ontology annotations
Description: Catalysis of the reaction: L-methionyl-[protein] + [thioredoxin]-disulfide + H2O = L-methionyl-(R)-S-oxide-[protein] + [thioredoxin]-dithiol.
Identifier: GO:0033743
Synonyms: protein-methionine-R-oxide reductase activity
Parent terms: is a oxidoreductase activity, acting on a sulfur group of donors, disulfide as acceptor; is a catalytic activity, acting on a protein
Aspect: molecular function
Evidence codes: IBA biological aspect of ancestor; IEA electronic annotation

Genes annotated directly (3):
- MSRB1 (methionine sulfoxide reductase B1): enables, IBA; IEA
- MSRB2 (methionine sulfoxide reductase B2): enables, IBA; IEA
- MSRB3 (methionine sulfoxide reductase B3): enables, IEA; IBA
